# TRIM32 (tripartite motif containing 32)

Organism: Homo sapiens
Source: TransmiR v3, literature

Activated microRNAs (8):
- hsa-let-7a: PMID 19269368
- hsa-let-7b: feedback loop; PMID 19269368
- hsa-let-7c: feedback loop; PMID 19269368
- hsa-let-7d: feedback loop; PMID 19269368
- hsa-let-7e: PMID 19269368
- hsa-let-7f: PMID 19269368
- hsa-let-7g: feedback loop; PMID 19269368
- hsa-let-7i: feedback loop; PMID 19269368
